Organism: Mus musculus
Source: MSigDB 2026.2.Mm, Mammalian Phenotype Ontology

Members (221):
Abi1 Actg1 Ago2 Alx1 Alx3 Ambra1 Amt Apaf1 Apbb2 Arhgap35 Arid1a Arl13b Atmin Atp2c1 Axin2 Bcl10 Bmp2 Brca1 Brca2 Brd1 Brd2 Ccdc160 Cdk20 Celsr1 Cep97
Cfl1 Chtop Cited2 Cluap1 Cnnm2 Coq7 Cpox Crb2 Crebbp Crkl Csde1 Csk Ctnnal1 Cwc22 Cyfip1 Cyp26a1 Dact1 Ddx11 Deaf1 Dlc1 Dlg5 Dlx5 Dlx6 Dnm1 Dnmt1
Dnmt3b Dnmt3l Dvl2 Dync2i2 Dync2li1 Ehmt1 Ehmt2 Emg1 Enpp2 Ep300 Erf F2r Fbxl5 Fbxw7 Fen1 Fgf8 Fgfr1 Fkbp1a Fkbp8 Foxb1 Foxc2 Foxp4 Frem2 Gldc Glrx3
Gpr161 Grhl2 Grhl3 Grip1 Gt(ROSA)26Sor Hgs Hif1a Hira Ift122 Ift140 Ift172 Ift57 Ift88 Ipmk Itgb1 Itpk1 Kat2a Kdm2b Kdm6a Kdm8 Kif3b Kitl Kmt2b Krt14 Larp7
Lasp1 Lemd2 Lias Lmo4 Lmx1a Lrp6 Map3k4 Map3k7 Marcks Marcksl1 Mbd4 Mbd6 Mdfi Med12 Med24 Med31 Mesp2 Mthfd1 Mthfd1l Myb Myc Nalcn Nckap1 Nog Numb
Nxn Otx2 Ovol2 Pak2 Palld Pax3 Pccb Pdgfc Pdgfra Phactr4 Pkd1 Pkn2 Plpp3 Plxnb2 Ppp1r35 Prrx1 Ptch1 Pten Ptk7 Ptpn11 Ptpn9 Qki Rab23 Rad9b Rapgef2
Rbbp4 Rbm12 Rbm22 Rere Rpl38 Rraga Sall2 Sall4 Scrib Sec23a Sec24b Sestd1 Set Setd2 Shb Shroom3 Ski Slc25a19 Slc25a32 Smg5 Snai2 Snx13 Snx3 Sp2 Sp8
Srd5a3 Ss18 Sufu Supt20 Suz12 T Tbr1 Tcof1 Tctn1 Tctn2 Tenm4 Terc Tfap2a Tfb1m Tgfb1 Tgfb2 Tmed2 Tmem132a Tmem67 Traf4 Trim28 Trp53bp2 Trpm6 Tsc1 Tsc2
Tulp3 Twist1 Ubr2 Ufsp2 Usp9x Vangl2 Wnt3a Xist Xpo1 Xpo5 Xrn1 Zc3h11a Zc3h4 Zeb1 Zeb2 Zfp148 Zfp36l1 Zfp568 Zic2 Zic3 Zic5

Set: MP_OPEN_NEURAL_TUBE
failure of completion of the last step in the formation of the neural tube, where the paired neural folds are brought together and fuse at the dorsal midline
Exact source: MP:0000929
